# metencephalon alar plate ventricular layer

Organism: Mus musculus
Source: Alliance of Genome Resources curated wild-type expression
Aspect: anatomical structure
Further genes annotated only to more specific terms: 381

Genes expressed here (3):
- Igdcc3 (immunoglobulin superfamily, DCC subclass, member 3): (TS19, RNA in situ) PMID:9507132
- Kcnj6 (potassium inwardly-rectifying channel, subfamily J, member 6): (TS22, RNA in situ) PMID:8630252
- Ptf1a (pancreas specific transcription factor, 1a): (TS20, RNA in situ) PMID:11318877

Identifier: EMAPA:17077
Parent terms: is a metencephalon ventricular layer; part of metencephalon alar plate
Child terms with annotated genes: cerebellum ventricular layer (354); metencephalon rest of alar plate ventricular layer (37)
